galactosyltransferase activity
Macaca mulatta, Gene Ontology annotations

Catalysis of the transfer of a galactosyl group to an acceptor molecule, typically another carbohydrate or a lipid.

Identifier: GO:0008378
Parent terms: is a hexosyltransferase activity
Child terms with annotated genes: alpha-1,3-galactosyltransferase activity (1); UDP-galactosyltransferase activity (21); beta-1,3-galactosyltransferase activity (6)
Aspect: molecular function
Evidence codes: IBA biological aspect of ancestor; IEA electronic annotation

Genes annotated directly (8):
- A4GALT (alpha 1,4-galactosyltransferase): enables, IBA; IEA
- B3GNT6 (UDP-GlcNAc:betaGal beta-1,3-N-acetylglucosaminyltransferase 6): enables, IBA; IEA
- B4GALT1 (beta-1,4-galactosyltransferase 1): enables, IEA
- B4GALT2 (beta-1,4-galactosyltransferase 2): enables, IBA
- B4GALT3 (beta-1,4-galactosyltransferase 3): enables, IBA; IEA
- B4GALT4 (beta-1,4-galactosyltransferase 4): enables, IBA
- B4GALT6 (beta-1,4-galactosyltransferase 6): enables, IEA
- B4GALT7 (beta-1,4-galactosyltransferase 7): enables, IEA

Further genes annotated to more specific terms (15):
A3GALT2, B3GALNT1, B3GALT1, B3GALT2, B3GALT4, B3GALT5, B3GALT6, B4GALT5, C1GALT1, COLGALT1, COLGALT2, LALBA, PLOD3, QTGAL, UGT8
